microRNA set: PSAT1
Species: Homo sapiens
Database: miEAA, miRTarBase mature

microRNAs (77):
- hsa-miR-18b-5p
- hsa-miR-15b-5p
- hsa-miR-33a-5p
- hsa-miR-1224-3p
- hsa-miR-26a-5p
- hsa-miR-125b-5p
- hsa-miR-126-5p
- hsa-miR-516b-3p
- hsa-miR-5195-3p
- hsa-miR-4524a-5p
- hsa-miR-562
- hsa-miR-5692a
- hsa-miR-508-5p
- hsa-miR-4465
- hsa-miR-548ac
- hsa-miR-1-3p
- hsa-miR-155-5p
- hsa-miR-342-3p
- hsa-miR-4742-5p
- hsa-miR-4735-3p
- hsa-miR-124-5p
- hsa-miR-16-5p
- hsa-miR-548h-3p
- hsa-miR-1260a
- hsa-miR-8067
- hsa-miR-548z
- hsa-miR-2115-5p
- hsa-miR-504-5p
- hsa-miR-186-5p
- hsa-miR-548x-3p
- hsa-miR-646
- hsa-miR-708-3p
- hsa-miR-548c-3p
- hsa-miR-6508-5p
- hsa-miR-3200-3p
- hsa-miR-4790-3p
- hsa-miR-548n
- hsa-miR-548ae-3p
- hsa-miR-548aj-3p
- hsa-miR-15a-5p
- hsa-miR-4524b-5p
- hsa-miR-548ah-3p
- hsa-miR-642b-5p
- hsa-miR-4433a-5p
- hsa-miR-302a-5p
- hsa-miR-545-3p
- hsa-miR-7162-5p
- hsa-miR-516a-3p
- hsa-miR-548e-5p
- hsa-miR-548d-3p
- hsa-miR-3662
- hsa-miR-548bb-3p
- hsa-miR-33b-5p
- hsa-miR-497-5p
- hsa-miR-548j-3p
- hsa-miR-510-3p
- hsa-miR-203a-3p
- hsa-miR-548aq-3p
- hsa-miR-6867-5p
- hsa-miR-140-3p
- hsa-miR-424-5p
- hsa-miR-1260b
- hsa-miR-503-5p
- hsa-miR-26b-5p
- hsa-miR-1297
- hsa-miR-145-5p
- hsa-miR-3646
- hsa-miR-3978
- hsa-miR-6838-5p
- hsa-miR-548am-3p
- hsa-miR-1468-3p
- hsa-miR-18a-5p
- hsa-miR-548an
- hsa-miR-1277-5p
- hsa-miR-4639-5p
- hsa-miR-4477a
- hsa-miR-195-5p
